Regulon: BZIP53 binding targets (part 2 of 2)
Species: Arabidopsis thaliana
Database: Plant Cistrome DAP-seq (O'Malley et al. 2016)
Family: bZIP
Product: basic region/leucine zipper motif 53
GEO sample: GSM1925808
Assay: DAP-seq on PCR-amplified, unmethylated leaf genomic DNA
Peaks: 10343
Target rule: peak summit from 1,000 bp upstream to 200 bp downstream of the gene start

Genes with a peak near their start, continued:
AT2G46300, AT4G33550, ATPD, AT4G20760, AT2G20360, AT2G45730, AT2G38370, FKF1, AT1G20170, AT4G32440, EOL1, AT2G28690, AT3G15140, THI1, AT1G56045, VAT1, AT5G42690, AT5G35380, RHL2, AT1G64120, TSPO, AT1G78140, AT1G70480, AT1G02074, NDB2,
LTI65, AT4G02555, AT5G38780, AT5G65305, ATS1, AT4G18815, AT5G48530, AT3G49060, AT5G55670, MIR159a, AKR2, AT5G15845, SIEL, AT1G79160, AT1G22403, AT1G16960, AT2G24020, BEH3, AT5G23280, MIOX2, AT2G29810, RLP14, AT3G55940, AT5G66660, AT4G25692,
PDIL2-2, AT4G40011, AT1G18335, AT3G28590, SSP5, AT1G03040, AT4G19420, CAB2, AT2G30766, AT3G11830, AT2G19460, FER2, LYK4, AT4G16550, AGL71, AT3G58060, AT1G28530, AT5G16500, AT4G28140, SAR1B, RPN12b, CAP1, AT3G58140, SUC1, EXO70H3,
I-2, AT5G54860, AT4G11355, AT4G01455, AT5G35610, AT5G15950, AT3G10195, AT3G11110, AT1G47740, CKS, AT1G66890, AT2G35680, AT5G01300, AT5G45200, STP14, AT2G21290, AT1G15810, AT4G18255, EBS5, AT3G61290, AT1G77992, RH1, PRN, WNK6, EMB2453,
FdC2, AT5G07360, AT4G24840, AT5G50460, CIPK8, TOC1, STY17, AT2G17680, EDA6, FRUCT5, AT5G25080, AT5G17950, AT4G25672, AT3G07260, AT4G33070, LEA18, AT1G52990, AT5G49180, AT2G13720, PD1, AT4G16490, ABCG25, AT4G08868, AT3G26360, SIB2,
AT1G72340, AT4G14620, AT1G16500, AT1G53340, AT5G41060, AT5G52430, CLE27, AT5G45180, AT1G20500, AT1G01670, AT2G37195, AT1G74929, AT5G40670, AT5G37490, AT5G17460, AT4G05523, AT1G26790, AT1G04320, AT3G25640, AtMT4b, CaS, GPX5, NAMT1, AT5G64320, AT1G45688,
CASP2, AT1G71710, HMGB4, ATTRX4, MEE31, CDKB1;1, HTA8, AT3G45740, AT2G32320, AT5G53050, AT3G16700, EXL2, NAC086, ARA-2, AT5G45790, AT2G29880, Phox3, AT4G23420, AT5G16210, ABI1, AT1G01940, AT1G73860, AT5G57100, CAF1b, NAC069,
MBD7, AT3G50380, AT4G12990, LTP3, NUDX15, AT2G41020, AGL77, AT2G01900, LHB1B1, AT5G19860, MORF3, AT4G24110, PQL3, VAMP712, AT5G17233, AT5G14500, MRL7-L, AT1G44820, SAL1, AT4G13245, ERD2, AT1G15045, SARA1A, LPAT5, PHT4;2,
RFI2, VAR2, PER1, AT4G21010, LSF1, NAC3, AT2G46290, LHY, PDV2, GAMMA-H2AX, AT1G79520, AT3G11395, AT2G27090, AT1G27000, AT1G63290, AT1G56165, AT3G20340, PSBO2, AT3G17520, AT3G19274, IRX14, BGLU43, WIP1, AT5G56040, AT1G77280,
AT4G17560, PUM5, MSH7, KINESIN-12B, UMAMIT20, PSB29, AT4G15070, AT3G22968, AT4G29440, AT1G15970, AT1G22080, BGLU44, HA7, MIR867, AT5G58575, TZP, AT5G50140, DREB2C, AT4G26630, FMO GS-OX3, AT4G19380, AT1G37010, AT2G25625, AT5G10070, TBL30,
AT4G22217, AT5G67220, BIP1, WRKY47, AT1G69800, RLP38, AT5G33390, GPAT2, RPD1, AT3G09480, AT5G38200, AT5G66050, AT4G25660, AT1G15330, AT1G76920, AT5G19930, XK-2, AT3G51360, STY8, AT1G22750, AT1G71840, AT1G74300, SAMTL, AT5G52580, AT3G60310,
AT2G15590, AT4G38950, AT1G29180, AT4G14420, AT3G29033, AT4G26095, AT1G80570, AT4G29600, AT2G09990, AT3G50020, PYRB, AT4G08073, MIR417, AT2G40130, IQD22, CRY3, KCO5, AT3G60510, TTG1, GR1, SRO2, AT5G10580, MKP2, AT5G12940, AT2G45840,
AT3G06590, LHCA1, MAKR6, ACR9, CSLG1, AT3G45310, AT1G65870, AT4G36820, AT3G48940, COL5, AT4G21310, MEE15, LUP2, KAI2, THIC, AT5G40340, AT3G15450, TROL, AT2G44330, CGL1, U2AF35B, ERF2, AT5G10745, AT1G77800, MAN6,
EDL1, AT1G29870, ACD1, AT5G40800, FIM1, AT3G06990, UGT84A2, AT2G38740, YSL6, AT5G14710, SQP1, AT1G03440, ATG18B, Tic22-III, PAM68, FLA9, AT5G66800, AT4G11570, AT1G31270, AT3G50860, AT5G14080, CRF4, ATLP-1, SEC22, AT2G22180,
ACR12, AT3G58210, AT4G14490, YLS7, CPL3, SAPX, ALDH12A1, SEX4, AT5G45480, TPS11, AT5G18630, NTMC2T2.1, AT1G27420, BRG2, BOR4, EBF1, AT1G56612, AT1G08210, AT3G16800, AT2G28720, AT3G22961, AT3G04860, MUB5, AT1G19330, AT5G42680,
AT3G06780, AT5G24735, CHI, ERF38, LTL1, TRFL2, NEK6, AT1G52680, AT3G51980, AT1G42440, HHP2, AT2G28390, AT4G17100, AT5G46870, AT5G64120, FER1, ATGSTF13, AT4G00810, NET3C, AT5G01390, AT4G26770, AT5G11840, AT1G48820, AT5G66910, AT5G02950,
PRA1.A1, AT3G13525, AT1G67480, AT4G37895, AT1G19000, KNU, AT4G33980, NTMC2T6.2, CYP71A16, AT1G77160, AT1G63190, TAPX, AT3G19035, AT5G38520, ARLA1C, GB1, ENODL2, AT4G39615, GRP2B, MYB76, UTR3, AT4G02005, BRCA2B, AT3G22090, AT2G20250,
AT2G21780, PAO2, PPa4, MIR408, AT4G12680, AT4G32870, MGH3, AT2G02410, ETP1, NET3A, AT3G61670, AT2G40700, MSL4, AT2G37480, AT2G29070, ABCI17, GPX8, AT2G21350, AT1G27461, PSB27, AT3G54880, AT5G15570, AT5G19940, AT3G44400, AT3G11770,
AOX2, AT3G22510, AT5G22470, EXPA9, PIRL6, AT3G09010, TON1B, ACA2, AT5G43100, AT1G56500, AT3G10750, GRF9, AT5G59990, AT5G24060, AT5G64790, TRE1, AT1G05350, CUL2, AT2G30100, AT5G64980, AT1G58110, RPL27, EXLA3, TKL, AT1G05520,
AT3G56600, AT5G25340, AT3G53668, AT3G15180, AT4G10970, AT1G06170, GSTU22, AT4G16190, AT3G11560, TAF8, AT1G48840, CH1, NF-YB8, NAC012, AT5G47590, AT4G14500, MEE65, GATL2, AT5G53910, AT3G20015, AT5G16285, AT5G40945, CRK3, RRTF1, TET4,
AT1G69210, AT1G70960, AT4G26810, TGG3, AT2G25270, MPK15, HSFA8, AT3G19540, AT5G52950, AT2G16365, CINV1, AT3G51200, AT2G19320, AT2G38820, AT1G25550, AT3G05280, MSRB1, LBD1, AT5G11710, HVA22K, AT1G61240, AT1G74390, AT2G15960, AT2G41312, AT5G06980,
AT2G38660, IPK2a, AT1G20691, RPI2, AAPT1, AT4G33666, GBF3, PGAZAT, GH9A1, AT1G23205, AT1G54070, AT1G34060, AT3G09550, ARR9, AT5G01420, AT2G46640, AT1G32530, AT1G56180, AT2G39390, SDG11, LSM1B, SE, AT5G53820, UBP7, AT5G43770,
AT5G04030, AT3G25880, AT4G15140, AT1G14960, AT1G11684, AT4G08240, LSM3B, SIP3, ABCA9, AT4G13530, AT1G20150, CRT1b, AT1G67880, AT5G24810, AT1G15165, AT2G16980, LEA14, AT5G44260, CNI1, KCS6, AT3G02390, AT1G03290, NAC050, AT1G26930, CAMBP25,
AT2G22880, WCRKC2, AT1G54310, BHLH100, AT1G52220, RKP, APG5, ABCA12, AT4G18090, AT3G63210, ATK1, DAR2, TLP-3, AT1G56710, CLPP5, BRX, TBP2, AT4G29590, UNE5, AT4G32670, AT4G33700, AT3G57020, AQI, AT2G47780, PP2-B7,
RBCS3B, AT4G27930, GUT1, PP2-A15, AT1G69480, PPa2, AGL91, AT1G04560, PSBR, MIR165a, MBD10, ATERDJ3A, AT1G75490, CALS5, AT1G54050, AT5G01732, AT2G24130, UBQ10, HSFA7A, AT5G02440, AT5G34882, SOL1, AT3G13437, ADF7, AT1G19060,
TET13, UGT75B2, AT4G29400, AT1G43770, AT4G39280, AT5G40382, AT1G12050, AT1G64065, PMAT1, AT3G21465, ASG1, AT1G75170, AT5G56190, BBX27, A/N-InvA, IPK1, AT1G68650, PP2CG1, MCC1, RIBA2, UKL3, GALS2, AT5G54300, AT1G51400, SWP,
NRAMP3, BBX30, UMAMIT36, AT5G02430, DER2.1, BBD1, PHB5, AT1G19880, PIL6, AT1G78250, FC2, AT5G15910, AT3G08990, AT2G46850, AT2G43540, ICME-LIKE2, AT4G16650, AT5G32597, AT1G15180, AT4G00085, TIL2, AT3G09540, AT2G37780, CYCB2;3, DWA2,
SP1L2, EBS1, HB17, RPA70C, ABCI21, ERCC1, AT1G20225, UGT85A3, AT3G15357, AT5G29210, AT4G00200, ACC2, AT1G33970, AT5G10990, AT2G13450, AT1G02816, AT2G06555, GRF8, AT1G03810, ATCSA-1, PYL7, AT1G49330, AT5G12930, AT3G59052, AT5G17560,
AT3G24190, GTE3, SEC61 BETA, AT1G19320, AT3G14880, TRFL4, PPC1, ATH13, AT3G03100, AT3G06670, AT4G22840, POR C, RALFL21, AT3G28770, AT5G22730, ROC7, APX2, AT1G18871, PAP16, BSL1, AT2G39320, AT5G66840, bHLH38, BAG1, AT1G73170,
TIM10, AT5G16460, mtHsc70-1, AT4G14740, AT4G17765, MUR3, AT3G60540, NAC047, AT1G20110, SUVH9, AT1G74130, RHD1, PDS1, AT5G45120, AT1G13820, AT5G14370, MIR172e, AT4G14270, AT3G54366, HCF109, AT5G63190, AT4G31510, AT2G15020, AFB4, SIR,
AT5G22794, RABA1c, AT2G20780, ADT5, AT1G24420, AT3G57970, CLH1, AT1G11070, AT1G50575, AT5G15815, AT3G11100, MRL1, SIP1, AT1G54700, ATRAD17, AT5G45630, AT1G72760, BRXL4, AT1G11480, AT1G10280, AT3G45820, CYP93D1, QQS, AT5G23690, AT4G23490,
AT4G12170, AT3G49796, AT4G19800, VPS35A, AT4G31075, PP2CA, ERF10, AT3G15630, AT1G53560, AT3G45230, FEI2, AT3G42148, NIP1;2, AT1G47980, UGT72E3, AT5G33421, NUFIP, AT1G26660, XTH9, AT1G54200, AT3G56370, TOC132, UGT78D3, AT1G78910, AT5G28500,
AHL18, CYP81H1, AT3G15280, AT2G42970, AT4G18920, AT1G16520, PE11, AT2G29800, HTB2, AT1G09600, MYB19, AT1G08170, AT4G39986, LEJ2, AT3G59200, AT2G42860, AT1G10020, AT1G10890, AT5G02330, AT5G65840, RING, AT3G57540, XTH7, FBA5, ABCI18,
AT1G76870, AT1G23710, AT3G19085, AT1G50580, AT5G49320, AT3G51530, AT5G51260, CDT1A, TPPH, SK13, AT5G03406, AT2G37240, AT5G46390, ABCI19, AT5G61190, AT4G14315, PRK, AT2G21440, ERD14, AT4G18080, RPE, AT1G75800, SYP23, CKX5, RIBA3,
ATOEP16-2, AT4G31115, AT3G62060, SNRK2.3, AT1G72270, SUO, DFR, CAX9, SBH2, EFS, BOA, AT1G01890, AT2G22955, ZIFL2, AT5G04000, AT2G47710, CRSH, AT2G42640, AT5G18740, AT2G03300, AT3G27680, p24delta5, RPL23AA, AT2G13510, PSAL,
AOC3, AT1G28280, AT3G03620, AT5G40860, ABCF2, ADH1, AT1G26270, NTM1, AT1G48960, AT2G48030, AT3G56750, CHX20, AT1G07030, AT5G49138, AT3G22440, IAA5, AT4G32330, AT1G73560, AT3G09100, AT4G16660, LFY, CPI1, AT3G61420, AT2G40350, SPL5,
AT1G24130, AT1G52618, AT1G23200, SBE2.1, AT3G19650, DER1, AT5G36210, MIR2111b, AT3G48770, AT1G64050, AT1G74450, AT4G35170, GAMMA CAL1, DGAT3, NPL41, AT1G73050, AT3G12970, AT4G25690, LAP6, STY1, CYP79A4P, AT2G31271, AT3G54460, AT4G16510, AT5G65950,
AT3G02030, ARD4, AT1G77770, AT2G43320, AT3G49310, MCM10, AT4G00905, FAP1, AT4G01865, AT1G61200, AT5G26840, AT2G23890, TPL, AT1G30690, AT5G65130, AT3G06750, SPDS1, AT1G75090, AT5G23350, OHP, AT5G42050, AT5G41170, COR314-TM2, Lhca6, BCDH BETA1,
AT2G28940, ABI2, YUC10, AT1G75620, SUS3, GLYI4, AT2G37130, iqd32, CNGC19, TPPE, AT3G44190, AT3G03420, AT1G70590, AT4G25580, hemb2, AT1G47730, AAE3, AT3G12320, SWEET16, AT5G57655, AT5G51880, AGO1, LHCB4.1, TBL22, AT5G66568,
SPD1, AT2G47390, BBX19, AT4G32030, CIPK13, AT3G19895, HCF244, CSTF77, NUC-L2, BEL1, TIR1, FMO GS-OX4, RTFL6, NF-YA1, COL4, ELF7, KNAT4, AT5G03320, GDPD2, AT1G66553, CIPK9, AT4G28703, AT2G10602, AT2G44304, AT5G62420,
AT2G20670, DGK1, AT1G21280, GSTF6, AT3G43110, AT3G62110, AT1G79420, AT2G30700, GGT1, AT59, CYP71B35, AT2G27340, AT5G22190, AT3G15550, AT4G32750, AT5G10730, AT5G10340, LAC7, AT4G09420, SULTR2;1, AGY1, AT2G04850, AT1G06540, VPS54, AT2G37750,
RVE1, SDR4, BOR5, AT1G09812, AT3G53850, OPT3, AT5G43240, NAGK, CALS1, AT1G72410, SHL1, AT5G09370, BUB3.1, AT2G01920, AT1G78020, ANT1, AT5G43830, NAC096, DIN10, WRKY2, AT5G06790, AT5G09800, AT1G32710, AT3G05400, SRF3,
NMD3, AT4G21820, RABA2b, AT5G52495, CRF3, MYB31, AT5G28060, RPS2, DHDPS2, AT4G37380, MYB97, AT1G03180, TSO1, OEP80, AT4G12700, AT3G62940, PUM18, AT5G20190, NAC062, EP3, RCAR1, AT5G03285, AT2G21720, BRM, AT1G28760,
AT2G05430, SKP2B, AT1G19970, AT3G15200, AT1G29560, AT1G63860, AT3G04830, AT3G29800, ACBP6, ABCG7, XIK, MYB79, SYP121, AT2G34330, IRX14-L, AT4G31310, MAP65-2, AT1G65720, AT1G09480, FZL, AT1G53163, AT4G36980, AT2G14520, AT3G07730, RABG3E,
FKBP13, SR45, AT1G52347, NAC2, AT2G01275, MYB117, AT1G50270, AT3G10510, AT1G07500, PSAH-1, AT2G18240, AT2G41790, AT3G08960, AT3G56140, BIM2, AHG1, G2484-1, AT5G47920, AT4G13010, AT3G42860, PSB28, AT5G57760, AT2G21360, MEE69, RIPK,
AT1G19650, AT1G49952, iPGAM2, EMB3120, ABIL1, OPR1, ATP-PRT2, AT3G17940, AT1G80550, Tic20-I, AT4G12005, AT2G05642, AT3G24180, TAS3, MLO4, AT4G02860, AT3G50850, BRG3, LBD39, ABCA10, AT3G30230, AT2G27420, AT5G46874, AT2G31800, AT4G39700,
GATA7, AT1G52510, ENODL16, RLP22, SPS3F, NOF1, SEP2, AT2G39400, AT5G27760, AT4G06701, AT4G03020, GMI1, PSAT1, AT4G39795, AT5G12236, HCF208, ACX2, ftsh10, AT5G24750, OTLD1, LIS, AT3G14595, AT3G01572, AT2G39855, AT5G39920,
AT1G21510, AT5G60630, PRA1.A3, HAI3, PGP1, AT5G18390, TTN10, AT3G55780, AT3G15090, CDKB2;2, TDP1, AT1G19140, QUL2, AT3G55690, AT3G32905, AT3G19870, AT4G23620, LBD18, AT1G80610, AT4G38700, AT5G41380, AT5G39580, AT2G22080, CGLD27, AT1G22160,
AT5G49560, RHC1A, VHA-A2, AT5G15560, MSD1, PLP3a, AT2G30820, AT3G13130, AT2G39851, ASML2, AT1G73210, RBOHB, AT3G24210, AT5G55640, PUM20, AT5G28520, AT5G06220, GH3.3, AT2G14710, AT2G31790, AT3G12130, AT1G75590, DAU2, AT3G08600, VAMP725,
PnsL2, AT2G03630, AT3G11180, NAC004, CYP71B34, AT5G61820, AT1G07210, SS1, AT4G26800, EMF1, RCA, ROC5, PSAG, CYCT1;2, AT4G01860, AT2G28600, AT5G21125, AT2G44230, FDH, bZIP, AT5G16470, AT2G03740, PRP2, GolS2, AT2G18540,
AT3G08490, AT3G12385, AT1G80530, HSFA3, AT3G55573, AT1G68300, SBP1, ATECP31, AT2G37870, MC4, BEH2, SCO1, AT3G08790, WRKY33, RLP28, UMAMIT26, AKN2, PUB29, AT1G49680, MGP3, EDS1, SWEET2, AT3G15460, AT1G18773, AT2G19310,
SHV3, AT1G06070, DTA4, RFNR2, AT5G03905, AT5G06560, FIB, AT2G32020, AT2G43120, BAM4, AT5G47550, AT1G20030, CIPK15, LTO1, A/N-InvC, AT5G25240, AT3G29305, AT2G38465, AT5G11980, AT1G06265, AT3G62970, AT4G04601, AT4G16500, PFA-DSP3, AT5G64870,
AT5G62710, APPR6, AT3G29075, AT1G44080, TGA3, G6PD6, AT5G56990, AT3G47080, PP5.2, AT2G23171, SmD3, AT3G56570, AT3G22250, AT1G28540, AT1G71210, AT3G42160, AT5G11870, AT1G26799, AT5G64490, MAC5A, AT1G33600, NAC046, ELF4-L4, AT3G03410, CCA1,
AT1G62870, HAT2, AT4G25670, AT1G15175, AT1G77220, AT5G18320, AT2G39270, AT1G31150, AT5G24580, AT5G13900, PSBO1, ABCB24, AT2G10260, CESA10, AT2G05765, AT1G06000, CYP82F1, AT1G20940, AT5G26130, HAE, AT2G46630, Y14, MRB1, AT2G19410, AT1G15730,
AT1G50920, PHB1, AT4G06688, AT1G12423, AT2G13125, CPK15, AT4G23910, AT4G40085, AT3G18360, AT5G50230, KAB1, AT5G66120, AT5G17262, AT1G22850, SHOC1, AT5G50880, AT2G15695, AT3G23700, AT2G46910, NOL, AT3G23060, TTG2, AT4G15075, AT1G68875, AT1G67410,
ASN1, WNK3, AT4G24100, AT5G05370, AT5G50890, AT4G13180, AT2G33250, AT3G13310, AT1G55440, AT3G51750, LBD31, NAC032, AT2G01023, AT3G48390, PEX12, AT1G05894, AT2G32905, GAPCP-2, AT1G68430, AT5G39570, AT5G35460, VCS, AT1G19230, AT1G53010, AT2G17960,
HIT3, AT4G34630, AT4G37130, BRU6, PTAC7, ICL, AT2G17590, FUS9, PID, SBT4.13, AT3G27470, AT3G44160, AT1G48830, PIP2;8, AT1G03620, ORA47, TMM, AT1G56040, BRCA2(IV), AT4G12432, GolS10, PDIL1-1, CDF3, CRK41, CYP97A3,
MAPR4, AT3G52070, AT2G33160, PPI2, ABA1, AT1G65120, ASG3, AT1G70640, AT1G27670, AT4G32285, AT3G14060, AT4G32050, AT5G25430, GDPD5, FBP, PAA2, AT2G10020, AT1G53600, AT1G03610, ACA5, AT3G11825, AT5G60350, ICK1, AT1G48953, ACBP1,
AT1G03050, PLAT1, AT4G03100, AT4G32105, AT5G08360, RVE2, AT1G16870, CDT1B, UGT71D1, ALB3, AT5G24940, AT5G45275, CSLA01, HXK1, AT3G16175, AT4G00840, GLN1;5, AT1G30430, EDA4, TPPF, SDH2-3, HIPP21, HMGB2, AT2G32315, SIB1,
RABA4B, AT1G20230, AT5G22580, AT1G28640, NAC089, AT5G64500, AT4G22592, PIF4, AT4G26240, AT1G12120, ARP5, ZFHD1, AT1G72190, AT4G17280, AT5G18430, AT1G74400, MPK20, AFH1, AK-HSDH I, AT3G50651, TBL27, AT4G29905, GTE7, EDL3, RMA2,
SSP4b, AT5G26250, TTL, AT3G57570, AT3G01270, AT3G57890, AT1G15830, CDPK6, AT3G15220, AT5G61228, AT2G41090, AT5G46670, AT1G32910, ABCB23, J11, TPS1, ERF12, AT4G15750, AT1G15290, AT5G18340, AT5G57785, AT1G28680, AFP1, AT2G19210, AT2G31850,
AT5G03990, AT5G57230, ELF4-L1, AT3G03160, AT5G05210, SRS5, AT1G18950, LBD4, BBX29, AT4G19080, AT5G14390, AT1G21326, AT3G24929, PGR5-LIKE A, PRS, CNX3, AT3G54500, CRU3, PSBQ-2, ACR8, AT1G18740, AT2G43390, AT1G20100, AT1G58265, AT1G37007,
AT3G17500, BAK1, AT3G21460, RAD9, AT1G30130, XBAT33, UBQ11, LON2, AT4G30490, AT5G01850, scpl17, AT2G03810, AT4G35160, HIS1-3, AT3G21610, SEC, AT5G54760, AT1G33102, MBD8, AT2G41250, AT2G23690, PP2A, POP1, GTL1, AT2G36145,
AT1G18090, NET2C, CSP3, AT2G09970, AT1G20480, AT1G19710, DEG4, AT3G08840, PHS1, AT5G66650, MBF1C, AT3G22770, ETC2, G3Pp4, AT1G68440, AIR12, NAC090, SCPL49, UGE5, ETC1, AT3G56050, EXL3, AT1G51210, NUDX19, AT1G26665,
AT5G45280, AT4G29390, AT1G64385, AT3G19390, AT5G04070, LCR52, SPPL2, AT5G06865, AT2G18090, AT3G62010, NPY3, CHR4, AT1G15840, bHLH39, AT4G20080, PHO2, SYP122, AT2G28730, CEG, AT2G42920, AT4G37560, ABCC5, OEP6, MES8, TRX-M4,
MYB77, AT5G64180, BBX10, HISN5B, AT1G79529, FLR1, AT3G49440, AT4G18580, AT1G77250, INT1, AFP2, PRF4, AT4G15670, PAP85, AT1G16790, AT4G32480, AT5G04885, CPK1, AT1G22550, TET2, AT2G19790, BCE2, SDF2, EIF4A-2, AT1G48120,
RTFL15, AT4G31170, AT1G68960, AT2G30810, AT2G18670, AT5G17000, AT3G58980, AT5G03830, ABCG1, AT1G12600, HGO, LEA, CYP79C1, AT1G72500, AT1G61780, AT3G29310, c-NAD-MDH1, CSY3, AT1G27350, ATBETAFRUCT4, AT4G31080, AT4G09850, AT5G43400, CRT1a, AT4G37220,
AT1G76600, AT1G72030, AT1G27050, AT5G49100, GAMMA-TIP, AT2G21030, AT5G17390, AT1G34420, ABCG34, AT5G18920, AT2G37880, AT3G13223, ANTR2, AT4G11990, RLP1, MIR158b, AT2G46120, HB-7, VTI1B, AT5G51980, AT4G04690, AT5G24820, CBF1, CPK30, AT2G37660,
AT4G14600, AT1G28390, ORC2, DEAR2, AT1G22767, UGT73B5, AT3G18420, AT1G70780, AT4G02940, NS1, AT1G68526, ARGOS, CLPB3, AT5G25100, OCT3, AT4G27720, PSI-P, AT5G48610, AT2G39782, ENDO5, AT5G59740, AT4G09630, AT5G56100, AT1G30630, PRD3,
ROPGEF6, GAMMA-VPE, AT1G52600, CLS, AT3G02340, AT2G22088, AT1G06010, LPR1, AT1G69460, AT4G09110, AT5G46380, NF-YC9, TBL41, AT4G30770, AT2G01300, AT5G37710, ALDH5F1, AT5G14980, AT5G44060, AT1G32410, TCP15, AT1G25300, AAE17, AT5G38500, LEA4-5,
ABI5, TH1, AT5G55580, AT2G27310, IRX9-L, BZIP60, AT2G36670, AT5G63700, AT1G03520, PARC6, PROPEP1, SPX1, AT5G52960, U3D, GI, AKR4C10, AT4G11560, AT2G37190, AT2G07200, AT1G75600, HA3, SNRK2.7, AT2G39650, AT4G35670, AT2G42150,
TOZ, AT5G47530, GH9B16, ASIL2, AT1G21680, AT1G75760, TOM3, AT3G05685, AT4G15545, AT5G04250, AT3G18170, AT1G21790, FUT3, AT4G18230, AT1G79950, AT1G07175, AT1G03260, LHCB6, AT5G25280, AVP1, AT4G28380, PDIL1-3, RLP29, CRK13, NAC102,
AT3G52060, smB, AT4G09060, MIR825, GBF1, ABCI20, EMB3147, AT3G15420, Fes1B, AT3G50825, AT3G53400, IWS1, LTP4, AT3G53040, GCL1, XTH6, AT5G58090, RPL4, AT3G07250, CYP71A15, AT1G64580, GPAT8, AT3G02480, AT5G66340, AT3G55570,
XTH30, SAG20, AT3G02468, MYB12, FIP2, PRF5, NPR3, UXS3, AT4G00090, AT3G06570, AUG6, GLCAK, PAP24, PGM, EMB1968, MYB73, AT1G11880, VAG2, AT1G76440, AT1G17450, AT4G18810, NDF5, AT5G59960, AT3G11800, SBH1,
PMEPCRF, PYE, AT2G31585, PTAC2, AT5G51150, AT2G36571, AT4G21020, GNL2, HEME2, AT5G18470, AT4G24530, LCR60, AT4G38401, PAHX, CO, AT5G41050, AT2G47660, RMA1, NRPA1, AT5G11700, AT1G54870, AT5G02220, ASP3, HEC1, AT1G03730,
DREB1A, AT5G54540, AT5G03330, AGL92, ERD6, ROXY1, PUB54, AT4G34840, AT4G01880, AT1G12030, AT3G15940, AT5G02580, COR413-PM2, AT3G02430, AT3G58640, AT4G00752, AT5G45745, AT5G58620, AT3G55680, AT1G74370, AT4G31070, AT3G28320, AT5G43870, eIF4E3, AT2G14510,
AT5G67411, SK20, IDH-V, AT5G51340, BT2, AT1G04140, SAC8, EER4, AT5G62400, AT3G51470, TRFL7, EPR1, SCL8, TIN1, AT3G13740, AT1G04770, AT1G09470, AT5G16090, AGL46, AT2G27590, AT4G16745, AT1G13930, RAB28, AT1G80910, KICP-02,
KLCR2, PBP1, AT5G47180, RUP1, AT5G10400, EDA8, SGF29a, AT1G49920, AT3G31910, OSB1, AT1G54850, AT2G36030, AT1G03370, AT2G24460, AT4G30500, FOP1, MDAR1, AT1G73390, AT3G28430, AT1G50440, AT1G67360, ADK, RABA4a, AT5G01030, ABCB21,
AT1G01880, BT5, BEE1, AT1G67792, AT4G26480, AT4G37480, ECH2, PEX22, AT5G17380, AT3G50910, TET3, PUB9, AGD7, AT1G34340, EXLA2, SMO1-2, AT2G46308, AT3G59470, AT3G16280, NAC006, AT4G32295, TPC1, AT3G55605, AT2G42365, PGIP2,
PIN4, HEME1, AT3G49840, AT3G61360, SULTR1;2, GAMMA CA3, RLP26, AT3G49051, AT4G11350, AT4G22000, IAA11, AT3G49140, AT5G15190, AT5G58150, KOM, PFI, HAOX2, AT2G33180, AT5G03930, LHCA4, AT3G22220, AT1G64180, AT3G14870, AT5G52070, AT2G25430,
AT5G59680, AT4G36700, ETFBETA, AT3G21600, AT3G49540, ABCC13, AT4G09432, MAPKKK18, BETA-OHASE 2, NPC6, AT2G17850, ABCB3, PBL1, AT3G24130, PSBW, AT4G04260, AT5G58400, AT2G45590, AT4G12340, AT1G78150, AT5G64170, AT1G73020, GAT1_2.1, PSBX, ADF3,
AT5G64850, PCK2, AT4G30060, AT5G55180, NodGS, AT1G52855, AT4G22730, AT2G12190, HDG10, AT3G20640, MLP165, CP12-1, AT1G01630, AT1G27990, AT1G71080, CTF18, AT3G11405, SYP41, AT1G16810, AT1G67855, AT5G02970, AT5G49555, AT4G05475, AT5G40855, LHCB5,
AT5G24710, AT1G49490, AT2G32415, AT1G67600, AT4G29110, NAC13, AT4G30250, ARL, AT3G31051, AT3G06840, PDX1.2, AT3G10250, DTA2, AT1G13640, AT1G03687, AT5G09940, GRP3S, PRS2, AGL44, AT3G14700, AT1G50830, FBH3, AT1G14730, RLP16, RL3,
YSL5, AT5G66520, AT1G45110, HSF3, AT5G65550, PNP-A, AT3G57010, AT3G12510, ST4B, RAP2.9, BTS, CCOAMT, AT2G18193, NDB3, AT5G63620, AT5G49440, KUP5, AT2G37140, AT3G21371, PDIL2-3, AT3G15520, IDA, cycp3;1, RSH3, IGMT5,
AT1G67400, AT5G64816, AT3G01580, CIPK22, GSTU24, AT3G03150, HCF136, AT2G24360, AT5G59080, TRFL6, DJ1B, STE1, HTA7, PTF1, AT1G27470, AT1G25375, SYN2, UP6, AT5G16010, HR2, AT3G48660, IRX6, AT1G19960, AT1G10682, AT5G07170,
AT3G43291, PLAT2, AT5G63380, AT3G17950, AT1G22830, MYB3R-3, AT5G51730, SIGE, NF-YB2, AT4G17718, AT4G21260, AT1G77145, AT3G24614, AT4G32590, AT4G01671, AT5G37910, AT1G69570, AT5G62610, AT2G42750, PGRL1B, ROH1, GSTU9, AT1G78995, UBC18, DVL21,
NUDT16, AT2G40400, AT5G16375, GulLO6, AT1G12570, AT1G14020, AT5G45660, AT3G05260, AT3G52230, AT5G09445, UMAMIT9, AT2G44000, AT2G02620, RBL, AIRP2, AT1G33610, AT3G05600, SDH2-1, ETG1
